# stab1

Organism: Homo sapiens
Source: Harmonizome dataset GeneRIF Biological Term Annotations
Set type: biological term
Association: gene-biological term associations from literature-supported statements describing functions of genes
Measurement: association by literature curation

stabilin 1. This gene encodes a large, transmembrane receptor protein which may function in angiogenesis, lymphocyte homing, cell adhesion, or receptor scavenging. The protein contains 7 fasciclin, 16 epidermal growth factor (EGF)-like, and 2 laminin-type EGF-like domains as well as a C-type lectin-like hyaluronan-binding Link module. The protein is primarily expressed on sinusoidal endothelial cells of liver, spleen, and lymph node. The receptor has been shown to endocytose ligands such as low density lipoprotein, Gram-positive and Gram-negative bacteria, and advanced glycosylation end products. Supporting its possible role as a scavenger receptor, the protein rapidly cycles between the plasma membrane and early endosomes. [provided by RefSeq, Jul 2008] (NCBI Entrez Gene Database, 23166)

Genes (6):
GRB14, PIGC, STAB1, TBX15, WARS1, ZNRF3
